GO term: negative regulation of mesodermal cell fate specification
Species: Canis lupus familiaris
Database: Gene Ontology annotations
Description: Any process that stops, prevents, or reduces the frequency, rate or extent of mesoderm cell fate specification.
Identifier: GO:0042662
Synonyms: down regulation of mesodermal cell fate specification; down-regulation of mesodermal cell fate specification; downregulation of mesodermal cell fate specification; suppression of mesodermal cell fate
Parent terms: is a negative regulation of cell fate specification; is a regulation of mesodermal cell fate specification; is a negative regulation of mesodermal cell differentiation
Regulates: negatively regulates mesodermal cell fate specification
Aspect: biological process
Evidence codes: IEA electronic annotation

Genes annotated directly (2):
- DKK1 (dickkopf WNT signaling pathway inhibitor 1): involved in, IEA
- MESP1 (mesoderm posterior bHLH transcription factor 1): involved in, IEA
